# forebrain neuroblast division

Organism: Rattus norvegicus
Source: Gene Ontology annotations
Aspect: biological process
Evidence codes: ISO sequence orthology

The division of a neuroblast located in the forebrain. Neuroblast division gives rise to at least another neuroblast.

Genes annotated directly (2):
- Lef1 (lymphoid enhancer binding factor 1): acts upstream of or within, ISO
- Aspm (assembly factor for spindle microtubules): acts upstream of or within, ISO

Further genes annotated to more specific terms (3):
- Fgfr2 (fibroblast growth factor receptor 2)
- Dct (dopachrome tautomerase)
- Fgfr1 (Fibroblast growth factor receptor 1)

Identifier: GO:0021873
Parent terms: is a neuroblast division; part of forebrain generation of neurons
Child terms with annotated genes: ventricular zone neuroblast division (3)
